# Wnt-protein binding

Organism: Danio rerio
Source: Gene Ontology annotations
Aspect: molecular function
Evidence codes: IBA biological aspect of ancestor; IDA direct assay; IEA electronic annotation; ISS sequence or structural similarity

Binding to a Wnt-protein, a secreted growth factor involved in signaling.

Genes annotated directly (6):
- apcdd1l (APC down-regulated 1 like): enables, IEA
- lrp5 (low density lipoprotein receptor-related protein 5): enables, IEA
- ryk (receptor like tyrosine kinase): enables, IDA PMID:20660632
- trabd2a (TraB domain containing 2A): enables, ISS
- trabd2b (TraB domain containing 2B): enables, ISS; IBA
- wls (Wnt ligand secretion mediator): enables, IEA; IBA

Genes annotated directly: enables, IBA (7):
fzd4 fzd5 fzd9a porcn ror1 ror2 sfrp2

Identifier: GO:0017147
Parent terms: is a protein binding
